congenital myopathy 27
Drosophila melanogaster, Alliance of Genome Resources disease annotations

A congenital myopathy characterized by exercise intolerance and early fatigue that has material basis in homozygous or compound heterozygous mutation in the PACSIN3 gene on chromosome 11p11.

Identifier: DOID:0061258
Synonyms: CMYO27
Parent terms: is a autosomal recessive disease; is a congenital myopathy
Evidence codes: IEA electronic annotation

Associated genes (1):
- Synd (Syndapin): implicated via orthology, IEA based on PACSIN3 (Hsa)
